Organism: Danio rerio
Source: FishEnrichr library GO Biological Process GeneRIF Predicted zscore
Set type: genes predicted for the term from their co-expression with genes already linked to it

Genes (94):
ahctf1 ajuba akt2 alcamb anln aurka bmb bmp15 brca2 buc ca15b cad caprin2 ccnb1 ccnb2 cdh1 cdt1 cemip2 cers2b ctnna1 ctnnb2 ctsba cxadr cyp11a1.1 cyp26a1
dazl dnmt1 dtl elovl7b esco2 fgfr1a grhl1 grhl3 gspt1l heatr1 hells hmmr ippk ism1 itpr3 jmjd6 kif11 krt8 lama1 lamb1a llgl1 llgl2 lmo7b lnx2b micall2a
micall2b mid1ip1l mkks myh9a mylipa ncapd2 ncaph nucleolin pak4 panx1a pard6gb piezo1 pip5k1aa plk1 plxnb2a.1 ppfia1 prpf8 rab8a racgap1 rad21a rarab rbpja rock2a ror2 sass6
septin9a slc16a3b slc25a25a smad5 smarcc1a sox19b sulf1 tjp3 tmprss4a tnpo2a top2a trpv4 uhrf1 urb2 vangl2 vclb wnt3a wnt5b znf574

Gene set: distal tubule morphogenesis (GO:0072156)
